NONHSAG036979
Homo sapiens, miEAA, NPInter mature

microRNAs (13):
- hsa-miR-106a-3p
- hsa-miR-106b-3p
- hsa-miR-1271-3p
- hsa-miR-143-3p
- hsa-miR-182-3p
- hsa-miR-186-3p
- hsa-miR-20b-3p
- hsa-miR-375-3p
- hsa-miR-493-5p
- hsa-miR-519d-3p
- hsa-miR-526b-3p
- hsa-miR-93-3p
- hsa-miR-96-5p
